# retinitis pigmentosa 2

Organism: Rattus norvegicus
Source: Rat Genome Database disease ontology annotations
Evidence codes: ISO sequence orthology; ISS sequence or structural similarity

A retinitis pigmentosa that has material basis in mutation in the RP2 gene on chromosome Xp11.3.

Genes annotated directly (2):
- Arl3 (ARF like GTPase 3): ISS from MouseDO
- Rp2 (RP2 activator of ARL3 GTPase): ISO from CTD; ISO from OMIM; ISO from ClinVar PMID:10090907; 1 more

Identifier: DOID:0110415
Synonyms: RP2; RP2-RELATED CONDITION; RP2-RELATED DISORDERS
Parent terms: is a X-linked monogenic disease; is a retinitis pigmentosa
